Relations of Homo sapiens H2BC15 in curated interaction databases, through Pathway Commons

H2BC15 interacts with ADARB1 (BioGRID) [PMID 32433965]; ARHGAP24 (BioGRID) [PMID 36168627]; ASB16 (BioGRID) [PMID 24337577]; ASB9 (BioGRID) [PMID 24337577]; BCCIP (IntAct/BioGRID/HPRD) [PMID 16189514]; BIRC3 (BioGRID) [PMID 30948266]; BTF3 (BioGRID) [PMID 33644029]; CCAT1 (BioGRID) [PMID 34431227]; CCNF (BioGRID) [PMID 36114006]; CD81 (BioGRID) [PMID 23463506]; CMTR1 (BioGRID) [PMID 30320910]; CROCCP2 (IntAct/BioGRID) [PMID 30021884]; CUL7 (BioGRID) [PMID 24711643]; CWF19L1 (IntAct/BioGRID) [PMID 30021884]; DOK2 (IntAct/BioGRID) [PMID 31980649]; DRAP1 (IntAct/BioGRID) [PMID 30021884]; E2F1 (BIND) [PMID 12808131]; ELK4 (IntAct/BioGRID) [PMID 31980649]; EWSR1 (IntAct/BioGRID) [PMID 20211142]; FAM133A (IntAct/BioGRID) [PMID 32296183]; FAM9A (IntAct/BioGRID) [PMID 32296183]; FANCD2 (BioGRID) [PMID 31180492]; GRB2 (IntAct/BioGRID) [PMID 31980649]; H1-6 (IntAct/BioGRID) [PMID 30021884]; H1-7 (IntAct/BioGRID) [PMID 32296183].
H2BC15 interacts with H2AB2 (IntAct/BioGRID) [PMID 32296183]; H2AB3 (IntAct/BioGRID) [PMID 32296183]; H2AC18 (IntAct/BioGRID) [PMID 32296183]; H2AC19 (IntAct/BioGRID) [PMID 32296183]; H2AC4 (IntAct/BioGRID) [PMID 30021884, 32296183]; H2AC8 (IntAct/BioGRID) [PMID 30021884, 32296183]; H3-4 (IntAct/BioGRID) [PMID 30021884]; H4C1 (BioGRID) [PMID 30804502]; H4C11 (BioGRID) [PMID 30804502]; H4C12 (BioGRID) [PMID 30804502]; H4C13 (BioGRID) [PMID 30804502]; H4C14 (BioGRID) [PMID 30804502]; H4C15 (BioGRID) [PMID 30804502]; H4C16 (BioGRID) [PMID 30804502]; H4C2 (BioGRID) [PMID 30804502]; H4C3 (BioGRID) [PMID 30804502]; H4C4 (BioGRID) [PMID 30804502]; H4C5 (BioGRID) [PMID 30804502]; H4C6 (BioGRID) [PMID 30804502]; H4C8 (BioGRID) [PMID 30804502]; H4C9 (BioGRID) [PMID 30804502]; HEXIM1 (BioGRID) [PMID 29845934]; HNRNPD (BioGRID) [PMID 26318153]; ICAM1 (BioGRID) [PMID 23463506]; IGSF8 (BioGRID) [PMID 23463506].
H2BC15 interacts with ING4 (IntAct/BioGRID) [PMID 26496610]; ITGA4 (BioGRID) [PMID 22623428]; JPH2 (IntAct/BioGRID) [PMID 30021884]; KPNA4 (IntAct) [PMID 22810585]; LARP7 (BioGRID) [PMID 29845934]; LCK (IntAct/BioGRID) [PMID 31980649]; LGALS9 (BioGRID) [PMID 31995728]; MACROH2A1 (IntAct/BioGRID) [PMID 32296183]; MACROH2A2 (IntAct/BioGRID) [PMID 32296183]; MAP1B (BioGRID) [PMID 35777956]; MAPK7 (IntAct/BioGRID) [PMID 31980649]; MAX (BIND) [PMID 12808131]; MCM2 (BioGRID) [PMID 25963833]; MCM5 (BioGRID) [PMID 25963833]; MEPCE (BioGRID) [PMID 29845934]; MYC (BIND/BioGRID) [PMID 12808131, 36424410]; NKAPD1 (IntAct/BioGRID) [PMID 32296183]; OBSL1 (BioGRID) [PMID 24711643]; PINK1 (BioGRID) [PMID 31300519]; PRKCB (IntAct/BioGRID) [PMID 31980649]; PRR13 (IntAct/BioGRID) [PMID 32296183]; PSMD14 (BioGRID) [PMID 30745168]; REST (BioGRID) [PMID 27976729]; RIOK1 (BioGRID) [PMID 21081503]; RPL22 (IntAct/BioGRID) [PMID 32296183].
H2BC15 interacts with SLC16A11 (IntAct) [PMID 28666119]; SPANXN2 (IntAct/BioGRID) [PMID 32296183]; SPRTN (BioGRID) [PMID 23254330]; SQSTM1 (BioGRID) [PMID 33545068]; SREK1IP1 (IntAct/BioGRID) [PMID 32296183]; TAF1 (BIND) [PMID 12808131]; TMA7 (IntAct/BioGRID) [PMID 30021884]; TMEM196 (IntAct/BioGRID) [PMID 30021884]; TRIM31 (BioGRID) [PMID 34650049]; TRIM37 (BioGRID) [PMID 33194618]; TRIM67 (BioGRID) [PMID 36215168]; TSPYL2 (IntAct/BioGRID) [PMID 32296183]; UCHL3 (BioGRID) [PMID 30559450]; VCP (BioGRID) [PMID 36300783]; VIRMA (BioGRID) [PMID 29507755]; WWP2 (BioGRID) [PMID 31048545]; ZNF598 (BioGRID) [PMID 28685749].